# ZNF667 (zinc finger protein 667)

Organism: Homo sapiens
Source: ChEA3 tissue library, all tissues
Content: genes co-expressed with the factor in samples of this tissue

Co-expressed genes (300):
OLA1P3 HTN1 CCDC30 ZNF382 MCF2L2 TCF23 FAM228B CFAP69 ASPA WTIP CCDC122 PPP5D1P AP4S1 RP11-455G16.1 AKR1B15 KCNV1 RP11-307A17.2 ASB3 ZBTB8B SPATA6L INTU CCDC169 ADAMTSL3 C2orf92 TRIM73
POU5F2 RPAP2 CTD-2554C21.2 YWHAQP5 ZNF670-ZNF695 CYB5R5 CTC-281F24.3 PCDHA4 INO80C OPRD1 RP5-1000K24.2 SLC9A4 TSLIG3C ZNF793 RP11-111M22.2 AP002962.1 CKAP2P1 ZNF471 ZC3H11D ACOT11 USHBP1 HINFP NXNL2 SAG KIAA2012
TIGD1 HCAR1 PDE6A TMC2 CDKL5 AL023806.1 TOGARAM2 TMEM212 ZNF713 ZNF99 SHISA9 PKD1L2 RP11-551L14.4 REXO1L1P SGSM1 FAM221A ZNF674 ZNF778 AC008072.1 EFCAB3 MAGI2 PRDM7 RGPD5 CCDC125 GNRHR2
EFCAB6 MPV17L TPH2 FOXL2NB ZNF785 KCNE4 RP11-484L7.2 FRK CA5A CACNB4 HLA-L ZNF716 ZNF280D ZNF37A MTRFR ZNF8 RP11-568K15.1 FGF13 FBXO15 RPS6KA5 LDHAL6CP RP11-91J3.1 XRCC2 GSTO2 IGFL4
RP11-10O17.1 FAM227A GPR137C GALR1 RP11-646I6.3 NUGGC ZNF556 NPFFR1 GPR155 ZNF675 C12orf76 RILPL1 ZNF891 TTC7B RP11-153M7.3 AC156455.2 ZDHHC15 FSIP2 SLC14A2 ODF2L PGM5P2 MGAT4C RP11-15G8.1 DNAL1 ADGRD2
RP11-402K9.1 SFXN2 MIPOL1 RP11-1016B18.1 LHFPL5 ZNF829 ZNF621 ZNF26 DISP2 ZNF37BP DMAC2L ZNF665 FBXO48 MYT1L GTF2IRD2 PCDHB1 CATSPER2 ANKLE1 ALG11 CLN5 ARHGAP28 SLC22A25 CFAP92 STRC C2orf81
LINC02898 KB-1980E6.2 RP11-169L17.3 DYNAP IZUMO2 ZNF568 TMPRSS11BNL RNFT2 JAKMIP2 POTEC ZNF224 C4orf36 RP1-76C18.1 ASTN2 CFL1P1 SCAI RP11-286N22.8 EPB41L4A KIF6 ZNF347 EFCAB12 KIR3DX1 C5AR2 RP5-1063M23.3 GLIPR1L2
CCDC38 C12orf60 AP006285.1 AP006285.2 AGO3 PCDHGA8 HELB SRGAP3 ZKSCAN3 SLC35E3 CHRM5 NOPCHAP1 F2RL3 ABCA9 ZNF774 DAND5 AKAP9 EPPIN UNC79 MORN3 ZNF506 RP11-453N18.1 GRAMD4P3 KIAA1328 RSKR
UNC80 MYLK3 ZNF431 CYSLTR1 HERC2P5 TCAF2 GLB1L3 KCNMB1 OR7D2 HERC2P8 TMEM213 ZNF426 ZNF470 SEC14L6 CHST12 TEX9 HNRNPA1P54 RP11-1348G14.1 ZNF773 ATP9B AC110926.4 PDZD7 SRD5A1 CTD-2521M24.4 RP11-74M13.4
SLC27A5 CEACAM22P LINC02210 ZSCAN30 CRYBB2P1 SPTLC3 KCNC4 ZNF714 MBD5 PGBD2 SCLY ZNF527 CATSPERB POLN ZNF519 CNR2 ERVW-1 DDHD1 TMEM266 CLLU1 ZNF814 ZNF529 SBF2 ZNF483 PLA2G4C
RASEF FAM241A AC008565.1 HYKK ADAM32 RP11-536C10.3 RP11-586D19.1 LRIG2 KCNJ5 C9orf85 CATSPERG CYP27C1 WNT9B ZNF273 AL354828.2 CFAP97D1 BCAS4 REDIC1 ZNF626 ZBTB25 PRR19 KLHL33 MTNR1A RP11-617J18.1 RP11-124L9.1
WFDC1 ANKS1B STPG1 ATP5F1AP10 EYS CLCN3P1 ATP8B3 PATE4 ACKR2 PTGR2 OR11A1 GRM6 TMEM182 ACBD7 AC016712.1 SLFN12L DLEU1 PDE4C TCEANC2 SLC1A6 PHACTR3 FBXO27 ATP10B MTFMT RP11-492D6.3
